RARA (retinoic acid receptor alpha)
Homo sapiens, TransmiR v3, ChIP-seq

Level 1: binding at a predicted promoter (411):
hsa-mir-3667, hsa-mir-8066, hsa-mir-6823, hsa-mir-548ai, hsa-mir-20b, hsa-mir-1284, hsa-mir-16-1, hsa-mir-7515, hsa-mir-4329, hsa-mir-6745, hsa-mir-4728, hsa-mir-1825, hsa-mir-3186, hsa-mir-3188, hsa-mir-12128, hsa-mir-98, hsa-mir-655, hsa-mir-10396b, hsa-mir-5188, hsa-mir-6078, hsa-mir-4795, hsa-mir-370, hsa-mir-3668, hsa-mir-3133, hsa-mir-4486,
hsa-mir-6871, hsa-mir-99a, hsa-mir-6730, hsa-mir-4457, hsa-mir-125a, hsa-mir-330, hsa-mir-5690, hsa-mir-363, hsa-mir-548h-4, hsa-mir-15a, hsa-mir-3682, hsa-mir-1243, hsa-mir-4757, hsa-mir-564, hsa-mir-5692b, hsa-mir-548b, hsa-mir-130a, hsa-mir-487b, hsa-mir-4322, hsa-mir-6529, hsa-mir-7159, hsa-mir-12124, hsa-mir-3198-1, hsa-mir-548h-2, hsa-mir-6782,
hsa-let-7f-1, hsa-mir-7109, hsa-mir-5684, hsa-mir-1272, hsa-mir-539, hsa-mir-1538, hsa-mir-6724-3, hsa-mir-6132, hsa-mir-4420, hsa-mir-548v, hsa-mir-23b, hsa-mir-6829, hsa-mir-4490, hsa-mir-6872, hsa-mir-455, hsa-mir-3202-1, hsa-mir-3529, hsa-mir-544a, hsa-mir-27a, hsa-mir-6859-2, hsa-mir-320e, hsa-mir-12119, hsa-mir-9902-2, hsa-mir-33b, hsa-mir-4756,
hsa-mir-8082, hsa-mir-4669, hsa-mir-4317, hsa-mir-200b, hsa-mir-1245a, hsa-mir-11401, hsa-mir-28, hsa-mir-12136, hsa-mir-6744, hsa-mir-889, hsa-mir-3180-3, hsa-mir-12118, hsa-mir-3675, hsa-mir-4492, hsa-mir-1302-10, hsa-mir-4260, hsa-mir-582, hsa-mir-3671, hsa-mir-30a, hsa-mir-615, hsa-mir-3145, hsa-mir-328, hsa-mir-153-1, hsa-mir-1179, hsa-mir-5707,
hsa-mir-1301, hsa-mir-1271, hsa-mir-6887, hsa-mir-6828, hsa-mir-7847, hsa-mir-603, hsa-mir-3678, hsa-mir-3609, hsa-mir-4310, hsa-mir-8075, hsa-mir-4784, hsa-mir-3648-2, hsa-mir-3619, hsa-mir-6842, hsa-mir-504, hsa-mir-6763, hsa-mir-7108, hsa-mir-4425, hsa-mir-381, hsa-mir-302b, hsa-mir-606, hsa-mir-8054, hsa-mir-4289, hsa-mir-7973-2, hsa-mir-548n,
hsa-mir-549a, hsa-mir-4515, hsa-mir-125b-2, hsa-mir-1279, hsa-mir-548ad, hsa-mir-7845, hsa-mir-3941, hsa-mir-5692c-2, hsa-mir-5093, hsa-let-7e, hsa-mir-4262, hsa-mir-4660, hsa-mir-6825, hsa-mir-4452, hsa-mir-1302-2, hsa-mir-7107, hsa-mir-5696, hsa-mir-6080, hsa-mir-5197, hsa-mir-1234, hsa-mir-7978, hsa-mir-6863, hsa-mir-4463, hsa-mir-3664, hsa-mir-613,
hsa-mir-6130, hsa-mir-345, hsa-mir-4679-2, hsa-mir-4513, hsa-mir-1255a, hsa-mir-3178, hsa-mir-10401, hsa-mir-4491, hsa-mir-153-2, hsa-mir-4296, hsa-mir-4489, hsa-mir-4677, hsa-mir-1233-2, hsa-mir-6821, hsa-mir-1302-3, hsa-mir-4303, hsa-mir-548f-3, hsa-mir-4505, hsa-mir-1302-6, hsa-mir-6717, hsa-mir-3606, hsa-mir-4277, hsa-mir-3159, hsa-mir-3193, hsa-mir-4793,
hsa-mir-568, hsa-mir-129-2, hsa-mir-3150b, hsa-mir-4437, hsa-mir-3143, hsa-mir-3674, hsa-mir-101-1, hsa-mir-429, hsa-mir-29c, hsa-mir-4475, hsa-mir-604, hsa-mir-4441, hsa-mir-6813, hsa-mir-4763, hsa-mir-3661, hsa-mir-23a, hsa-let-7b, hsa-mir-3200, hsa-mir-6511a-2, hsa-mir-650, hsa-mir-4710, hsa-mir-3148, hsa-mir-4750, hsa-mir-595, hsa-mir-6780b,
hsa-mir-3059, hsa-mir-6777, hsa-mir-3190, hsa-mir-608, hsa-mir-7846, hsa-mir-4758, hsa-mir-4514, hsa-mir-4503, hsa-mir-760, hsa-mir-3613, hsa-mir-4733, hsa-mir-492, hsa-mir-12122, hsa-mir-205, hsa-mir-8076, hsa-let-7f-2, hsa-mir-3649, hsa-mir-128-2, hsa-mir-4308, hsa-mir-5704, hsa-mir-3180-4, hsa-mir-4508, hsa-mir-7155, hsa-mir-4276, hsa-mir-639,
hsa-mir-10398, hsa-mir-4734, hsa-mir-3153, hsa-mir-4464, hsa-let-7d, hsa-mir-4688, hsa-mir-6505, hsa-mir-621, hsa-mir-5192, hsa-mir-378i, hsa-mir-4678, hsa-mir-4708, hsa-mir-4739, hsa-mir-92a-2, hsa-mir-4679-1, hsa-mir-4642, hsa-mir-4799, hsa-mir-378f, hsa-mir-8063, hsa-mir-7-2, hsa-mir-6721, hsa-mir-7-3, hsa-mir-10526, hsa-mir-320c-2, hsa-mir-4497,
hsa-mir-27b, hsa-mir-10397, hsa-mir-12127, hsa-mir-12130, hsa-let-7a-3, hsa-mir-6715b, hsa-mir-1184-1, hsa-mir-6798, hsa-mir-1246, hsa-mir-5187, hsa-mir-1185-1, hsa-mir-4759, hsa-mir-629, hsa-mir-8085, hsa-mir-876, hsa-mir-3180-1, hsa-mir-9903, hsa-mir-4726, hsa-mir-302c, hsa-mir-588, hsa-mir-302d, hsa-mir-4442, hsa-mir-5702, hsa-mir-3677, hsa-mir-9-2,
hsa-mir-4638, hsa-mir-148a, hsa-mir-6724-1, hsa-mir-371a, hsa-mir-1290, hsa-mir-4740, hsa-mir-1843, hsa-mir-200a, hsa-mir-4683, hsa-mir-9898, hsa-mir-302a, hsa-mir-3183, hsa-mir-1185-2, hsa-mir-3180-5, hsa-mir-1183, hsa-mir-24-1, hsa-mir-548j, hsa-mir-5693, hsa-let-7a-1, hsa-mir-6513, hsa-mir-146b, hsa-mir-204, hsa-mir-4294, hsa-mir-367, hsa-mir-5191,
hsa-mir-10399, hsa-mir-1184-2, hsa-mir-6501, hsa-mir-5189, hsa-mir-6129, hsa-mir-5087, hsa-mir-7156, hsa-mir-6510, hsa-mir-4304, hsa-mir-4797, hsa-mir-3139, hsa-mir-26a-1, hsa-mir-4521, hsa-mir-4672, hsa-mir-3202-2, hsa-mir-1225, hsa-mir-6796, hsa-mir-563, hsa-mir-486-1, hsa-mir-4703, hsa-mir-99b, hsa-mir-12135, hsa-mir-4440, hsa-mir-938, hsa-mir-4451,
hsa-mir-6081, hsa-mir-10393, hsa-mir-3688-2, hsa-mir-125b-1, hsa-mir-5787, hsa-mir-6724-4, hsa-mir-1231, hsa-mir-422a, hsa-mir-6740, hsa-mir-6755, hsa-mir-8084, hsa-mir-302f, hsa-mir-3926-1, hsa-mir-19b-2, hsa-mir-3915, hsa-mir-10a, hsa-mir-8485, hsa-mir-4487, hsa-mir-873, hsa-mir-6090, hsa-mir-4648, hsa-mir-6867, hsa-mir-6736, hsa-mir-942, hsa-mir-921,
hsa-mir-1184-3, hsa-mir-1302-9, hsa-mir-10396a, hsa-mir-3913-2, hsa-mir-4696, hsa-mir-5688, hsa-mir-885, hsa-mir-3648-1, hsa-mir-10400, hsa-mir-5190, hsa-mir-4292, hsa-mir-6772, hsa-mir-4675, hsa-mir-1255b-2, hsa-mir-5698, hsa-mir-940, hsa-mir-18b, hsa-mir-3132, hsa-mir-106a, hsa-mir-9-3, hsa-mir-4519, hsa-mir-4796, hsa-mir-670, hsa-mir-551a, hsa-mir-3180-2,
hsa-mir-372, hsa-mir-11400, hsa-mir-4785, hsa-mir-1245b, hsa-mir-584, hsa-mir-3913-1, hsa-mir-24-2, hsa-let-7c, hsa-mir-219a-1, hsa-mir-548f-5, hsa-mir-6770-2, hsa-mir-548e, hsa-mir-12123, hsa-mir-4737, hsa-mir-6787, hsa-mir-197, hsa-mir-10392, hsa-mir-4522, hsa-mir-8053, hsa-mir-190a, hsa-mir-3650, hsa-mir-6082, hsa-mir-4695, hsa-mir-3134, hsa-mir-6746,
hsa-mir-373, hsa-mir-6724-2, hsa-mir-7976, hsa-mir-2467, hsa-mir-29b-2, hsa-mir-4530, hsa-mir-4526, hsa-mir-1288, hsa-mir-5004, hsa-mir-6814, hsa-mir-661

Level 2: binding at a promoter supported by high-throughput data (467):
hsa-mir-3155a, hsa-mir-200c, hsa-mir-6822, hsa-mir-181a-2, hsa-mir-3179-4, hsa-mir-192, hsa-mir-1302-11, hsa-mir-4480, hsa-mir-769, hsa-mir-130b, hsa-mir-425, hsa-mir-141, hsa-mir-640, hsa-mir-6771, hsa-mir-5585, hsa-mir-4747, hsa-mir-548as, hsa-mir-4655, hsa-mir-7160, hsa-mir-555, hsa-mir-4473, hsa-mir-6865, hsa-mir-6793, hsa-mir-548d-1, hsa-mir-3909,
hsa-mir-4727, hsa-mir-4755, hsa-mir-6862-1, hsa-mir-4518, hsa-mir-324, hsa-mir-1909, hsa-mir-611, hsa-mir-6807, hsa-let-7a-2, hsa-mir-6877, hsa-mir-7110, hsa-mir-6770-1, hsa-mir-3164, hsa-mir-3653, hsa-mir-6748, hsa-mir-6165, hsa-mir-6075, hsa-mir-6749, hsa-mir-6861, hsa-mir-375, hsa-mir-378e, hsa-mir-6836, hsa-mir-4657, hsa-mir-1278, hsa-mir-3179-1,
hsa-mir-8064, hsa-mir-1293, hsa-mir-378d-2, hsa-mir-181b-2, hsa-mir-5089, hsa-mir-6759, hsa-mir-320a, hsa-mir-2277, hsa-mir-636, hsa-mir-612, hsa-mir-6734, hsa-mir-6751, hsa-mir-544b, hsa-mir-4312, hsa-mir-6515, hsa-mir-671, hsa-mir-6864, hsa-mir-1914, hsa-mir-6856, hsa-mir-632, hsa-mir-4676, hsa-mir-4439, hsa-mir-340, hsa-mir-6800, hsa-mir-607,
hsa-mir-4709, hsa-mir-3176, hsa-mir-194-2, hsa-mir-6810, hsa-mir-766, hsa-mir-2861, hsa-mir-4469, hsa-mir-6854, hsa-mir-7848, hsa-mir-4479, hsa-mir-6802, hsa-mir-499a, hsa-mir-4741, hsa-mir-4766, hsa-mir-5006, hsa-mir-194-1, hsa-mir-1281, hsa-mir-6511b-2, hsa-mir-222, hsa-mir-548f-1, hsa-mir-1248, hsa-mir-30b, hsa-mir-6862-2, hsa-mir-6801, hsa-mir-18a,
hsa-mir-5009, hsa-mir-3199-2, hsa-mir-6737, hsa-mir-3692, hsa-mir-3162, hsa-mir-3142, hsa-mir-4482, hsa-mir-93, hsa-mir-6512, hsa-mir-4721, hsa-mir-589, hsa-mir-34a, hsa-mir-4647, hsa-mir-2276, hsa-mir-943, hsa-mir-5706, hsa-mir-648, hsa-mir-4448, hsa-mir-6778, hsa-mir-4422, hsa-mir-590, hsa-mir-6729, hsa-mir-6868, hsa-mir-3181, hsa-mir-4800,
hsa-mir-6125, hsa-mir-6509, hsa-mir-4775, hsa-mir-19a, hsa-mir-6516, hsa-mir-4653, hsa-mir-6892, hsa-mir-630, hsa-mir-4804, hsa-mir-301a, hsa-mir-4999, hsa-mir-6738, hsa-mir-5090, hsa-mir-5000, hsa-mir-128-1, hsa-mir-4534, hsa-mir-761, hsa-let-7i, hsa-mir-7706, hsa-mir-4720, hsa-mir-3620, hsa-mir-137, hsa-mir-6847, hsa-mir-6883, hsa-mir-652,
hsa-mir-7111, hsa-mir-4315-2, hsa-mir-4779, hsa-mir-5091, hsa-mir-3128, hsa-mir-1289-1, hsa-mir-4512, hsa-mir-5001, hsa-mir-4749, hsa-mir-2278, hsa-mir-3135a, hsa-mir-1287, hsa-mir-3684, hsa-mir-614, hsa-mir-3691, hsa-mir-1224, hsa-mir-6070, hsa-mir-1322, hsa-mir-7851, hsa-mir-3658, hsa-mir-4485, hsa-mir-3654, hsa-mir-922, hsa-mir-6819, hsa-mir-6766,
hsa-mir-3138, hsa-mir-30e, hsa-mir-1226, hsa-mir-301b, hsa-mir-21, hsa-mir-3939, hsa-mir-548ac, hsa-mir-186, hsa-mir-6780a, hsa-mir-199a-2, hsa-mir-491, hsa-mir-3144, hsa-mir-601, hsa-mir-6835, hsa-mir-1303, hsa-mir-6783, hsa-mir-3651, hsa-mir-3196, hsa-mir-6855, hsa-mir-569, hsa-mir-6511a-1, hsa-mir-558, hsa-mir-580, hsa-mir-6890, hsa-mir-4723,
hsa-mir-1294, hsa-mir-616, hsa-mir-5094, hsa-mir-6859-3, hsa-mir-6728, hsa-mir-658, hsa-mir-7974, hsa-mir-6831, hsa-mir-8072, hsa-mir-5194, hsa-mir-4751, hsa-mir-4738, hsa-mir-6789, hsa-mir-6735, hsa-mir-1539, hsa-mir-7113, hsa-mir-548ar, hsa-mir-4745, hsa-mir-4257, hsa-mir-320b-2, hsa-mir-6775, hsa-mir-6762, hsa-mir-4639, hsa-mir-6727, hsa-mir-5687,
hsa-mir-6753, hsa-mir-6769a, hsa-mir-148b, hsa-mir-3192, hsa-mir-4748, hsa-mir-550a-2, hsa-mir-583, hsa-mir-1238, hsa-mir-4326, hsa-mir-3917, hsa-mir-562, hsa-mir-593, hsa-mir-6832, hsa-mir-19b-1, hsa-mir-3615, hsa-mir-214, hsa-mir-6804, hsa-mir-550a-3, hsa-mir-1276, hsa-mir-6768, hsa-mir-6799, hsa-mir-1343, hsa-mir-6770-3, hsa-mir-223, hsa-mir-4774,
hsa-mir-191, hsa-mir-3652, hsa-mir-100, hsa-mir-3605, hsa-mir-5582, hsa-mir-647, hsa-mir-4285, hsa-mir-5047, hsa-mir-1976, hsa-mir-1236, hsa-mir-1256, hsa-mir-215, hsa-mir-762, hsa-mir-3125, hsa-mir-548c, hsa-mir-623, hsa-mir-365b, hsa-mir-6878, hsa-mir-30d, hsa-mir-6881, hsa-mir-5697, hsa-mir-4263, hsa-mir-6853, hsa-mir-6514, hsa-mir-6785,
hsa-mir-6781, hsa-mir-4511, hsa-mir-6731, hsa-mir-643, hsa-mir-3942, hsa-mir-2909, hsa-mir-4504, hsa-mir-6508, hsa-mir-6786, hsa-mir-4685, hsa-mir-92a-1, hsa-mir-1227, hsa-mir-6843, hsa-mir-4258, hsa-mir-6502, hsa-mir-591, hsa-mir-548o-2, hsa-mir-6791, hsa-mir-6869, hsa-mir-22, hsa-mir-3165, hsa-mir-7150, hsa-mir-3119-2, hsa-mir-6833, hsa-mir-3680-2,
hsa-mir-5581, hsa-mir-1244-1, hsa-mir-7106, hsa-mir-3912, hsa-mir-8086, hsa-mir-664b, hsa-mir-3115, hsa-mir-5587, hsa-mir-25, hsa-mir-3614, hsa-mir-3064, hsa-mir-8055, hsa-mir-6506, hsa-mir-484, hsa-mir-6879, hsa-mir-4744, hsa-mir-4523, hsa-mir-4632, hsa-mir-6741, hsa-mir-4449, hsa-mir-550a-1, hsa-mir-641, hsa-mir-1908, hsa-mir-3140, hsa-mir-146a,
hsa-mir-3960, hsa-mir-6511b-1, hsa-mir-26b, hsa-mir-6850, hsa-mir-6809, hsa-mir-6750, hsa-mir-664a, hsa-mir-609, hsa-mir-1285-1, hsa-mir-4644, hsa-mir-548s, hsa-mir-101-2, hsa-mir-6824, hsa-mir-142, hsa-mir-2355, hsa-mir-1181, hsa-mir-106b, hsa-mir-4707, hsa-mir-4663, hsa-mir-4506, hsa-mir-6859-1, hsa-mir-1200, hsa-mir-3146, hsa-mir-103a-2, hsa-mir-6739,
hsa-mir-638, hsa-mir-548k, hsa-mir-4742, hsa-mir-4690, hsa-mir-8077, hsa-mir-6806, hsa-mir-6820, hsa-mir-1273c, hsa-mir-6837, hsa-mir-4633, hsa-mir-6767, hsa-mir-877, hsa-mir-1913, hsa-mir-4517, hsa-mir-6866, hsa-mir-6758, hsa-mir-4730, hsa-mir-4646, hsa-mir-103a-1, hsa-mir-4687, hsa-mir-6838, hsa-mir-1537, hsa-mir-3922, hsa-mir-4658, hsa-mir-4782,
hsa-mir-26a-2, hsa-mir-579, hsa-mir-3919, hsa-mir-3198-2, hsa-mir-95, hsa-mir-4691, hsa-mir-628, hsa-mir-4498, hsa-mir-4771-2, hsa-mir-3680-1, hsa-mir-3173, hsa-mir-4761, hsa-mir-4444-1, hsa-mir-635, hsa-mir-33a, hsa-mir-6849, hsa-mir-4725, hsa-mir-6886, hsa-mir-4306, hsa-mir-221, hsa-let-7g, hsa-mir-6133, hsa-mir-575, hsa-mir-3662, hsa-mir-4467,
hsa-mir-3921, hsa-mir-3137, hsa-mir-933, hsa-mir-7161, hsa-mir-4434, hsa-mir-4729, hsa-mir-6889, hsa-mir-1253, hsa-mir-3940, hsa-mir-454, hsa-mir-3978, hsa-mir-6840, hsa-mir-3121, hsa-mir-193a, hsa-mir-6852, hsa-mir-6874, hsa-mir-7-1, hsa-mir-3150a, hsa-mir-4786, hsa-mir-7705, hsa-mir-5695, hsa-mir-1178, hsa-mir-5682, hsa-mir-4659a, hsa-mir-6779,
hsa-mir-6882, hsa-mir-3189, hsa-mir-6848, hsa-mir-637, hsa-mir-4453, hsa-mir-6844, hsa-mir-576, hsa-mir-597, hsa-mir-1273d, hsa-mir-6726, hsa-mir-326, hsa-mir-659, hsa-mir-20a, hsa-mir-155, hsa-mir-6079, hsa-mir-625, hsa-mir-6884, hsa-mir-6827, hsa-mir-6893, hsa-mir-1273h, hsa-mir-6776, hsa-mir-3655, hsa-mir-4474, hsa-mir-4762, hsa-mir-17,
hsa-mir-6803, hsa-mir-6743, hsa-mir-1292, hsa-mir-4315-1, hsa-mir-939, hsa-mir-107, hsa-mir-3197, hsa-mir-30c-1, hsa-mir-586, hsa-mir-339, hsa-mir-4651, hsa-mir-378a, hsa-mir-2682, hsa-mir-1302-4, hsa-mir-3163, hsa-mir-5003, hsa-mir-6816
